Organism: Rattus norvegicus
Source: miEAA, miRWalk GO mature

microRNAs (5):
rno-miR-15b-5p, rno-miR-222-3p, rno-miR-16-5p, rno-miR-221-3p, rno-miR-1-3p

microRNA set: GO0043583 ear development
